Organism: Candida albicans SC5314
Source: Gene Ontology annotations
Aspect: biological process
Evidence codes: IMP mutant phenotype

Genes annotated directly (32):
- TRY3 (Try3p): acts upstream of or within, IMP PMID:22359502
- TRY6 (Try6p): acts upstream of or within, IMP PMID:22359502
- ZCF39 (Zcf39p): acts upstream of or within, IMP PMID:22359502
- DEF1 (Def1p): acts upstream of or within, IMP PMID:21512583
- SNF5 (Snf5p): acts upstream of or within, IMP PMID:22359502
- NOT3 (CCR4-NOT core subunit): acts upstream of or within, IMP PMID:22359502
- FGR27 (Fgr27p): acts upstream of or within, IMP PMID:22359502
- ZCF31 (Zcf31p): acts upstream of or within, IMP PMID:22359502
- ARG81 (Arg81p): acts upstream of or within, IMP PMID:22359502
- FCR3 (Fcr3p): acts upstream of or within, IMP PMID:22359502
- ZCF8 (Zcf8p): acts upstream of or within, IMP PMID:22359502
- LEU3 (leucine-responsive transcriptional regulator): acts upstream of or within, IMP PMID:22359502
- ZCF28 (Zcf28p): acts upstream of or within, IMP PMID:22359502
- MET4 (Met4p): acts upstream of or within, IMP PMID:22359502
- ADA2 (chromatin-binding transcription regulator): acts upstream of or within, IMP PMID:22359502
- UGA33 (Uga33p): acts upstream of or within, IMP PMID:22359502
- ZNC1 (Znc1p): acts upstream of or within, IMP PMID:22359502
- ZFU2 (Zfu2p): acts upstream of or within, IMP PMID:22359502
- CRZ2 (Crz2p): acts upstream of or within, IMP PMID:22359502
- TRY2 (Try2p): acts upstream of or within, IMP PMID:22359502
- DAL81 (Dal81p): acts upstream of or within, IMP PMID:22359502
- MRR2 (Mrr2p): acts upstream of or within, IMP PMID:22359502
- WAR1 (War1p): acts upstream of or within, IMP PMID:22359502
- CZF1 (Zn(II)2Cys6 transcription factor CZRF1): acts upstream of or within, IMP PMID:22359502
- TAF14 (TATA-binding protein-associated factor): acts upstream of or within, IMP PMID:22359502
- SUC1 (transcription factor): acts upstream of or within, IMP PMID:22359502
- AHR1 (Zn(II)2Cys6 transcription factor AHR1): acts upstream of or within, IMP PMID:21299649
- CAS5 (Cas5p): acts upstream of or within, IMP PMID:22359502
- TRY4 (Try4p): acts upstream of or within, IMP PMID:22359502
- ACE2 (DNA-binding transcription factor): acts upstream of or within, IMP PMID:15255906; IMP PMID:22359502
- TRY5 (Try5p): acts upstream of or within, IMP PMID:22359502
- BCR1 (transcription factor BCR1): acts upstream of or within, IMP PMID:22359502

GO term: positive regulation of cell adhesion involved in single-species biofilm formation
Any process that activates or increases the frequency, rate or extent of cell adhesion involved in single-species biofilm formation.
Identifier: GO:1900189
Synonyms: up regulation of cell adhesion involved in single-species biofilm formation; up-regulation of cell adhesion involved in single-species biofilm formation; upregulation of cell adhesion involved in single-species biofilm formation
Parent terms: is a positive regulation of cell-substrate adhesion
Regulates: positively regulates cell adhesion involved in single-species biofilm formation
